Organism: Homo sapiens
Source: Harmonizome dataset GeneRIF Biological Term Annotations
Set type: biological term
Association: gene-biological term associations from literature-supported statements describing functions of genes
Measurement: association by literature curation

Genes (7):
CYP3A5, CACNA1E, CYP3A4, OPRM1, ABCB1, ABCG2, COMT

Gene set: fentanyl
The carboxamide resulting from the formal condensation of the aryl amino group of N-phenyl-1-(2-phenylethyl)piperidin-4-amine with propanoic acid. (Chemical Entities of Biological Interest Ontology, CHEBI_119915)
